Organism: Mus musculus
Source: MSigDB 2026.2.Mm, GO biological process

Members (8):
Ccna2 Npr2 Lhcgr Top1 Edn1 Ednra Tgfbr3 Star

Set: GOBP_RESPONSE_TO_LUTEINIZING_HORMONE
response to luteinizing hormone
Exact source: GO:0034699
